Organism: Arabidopsis thaliana
Source: Gene Ontology annotations
Aspect: biological process
Evidence codes: IBA biological aspect of ancestor

Genes annotated directly (1):
- UNG (uracil dna glycosylase): involved in, IBA

GO term: base-excision repair, AP site formation via deaminated base removal
A base-excision repair, AP site formation process occurring via excision of a deaminated base.
Identifier: GO:0097510
Parent terms: is a base-excision repair, AP site formation
